Transcription factor: ZNF493 (zinc finger protein 493)
Species: Homo sapiens
Database: ChEA3 tissue library, all tissues
Content: genes co-expressed with the factor in samples of this tissue

Co-expressed genes (300):
CFAP251, TTL, FEM1A, ARHGEF10, RP11-329N22.2, VDAC1P8, COG8, ARK2C, GCM1, IBA57, AC008686.1, SRGAP1, SALL4, CSF2RA, RP5-928E24.4, NUBPL, ATF6, MAS1, NOVA2, RP11-354K4.1, CTD-2062F14.2, RP11-484L7.1, FKBP9P1, FZD5, PLAG1,
FLCN, NTNG1, PPARG, ZNF578, RP11-24B13.2, DPPA4, SCRG1, SYT12, RNF122, CICP27, CPEB1, TXN2, MFN1, FANCD2, RP11-358L22.2, FIS1, GSTO2, PDZD7, RP11-154D6.2, SLC60A2P1, DNAJB5P1, PIGM, OSBPL6, AC004386.4, RP11-628J14.1,
NABP1, SULT1A1, LRRC74B, GANC, MSI1, SLC4A1, CNR2, HTATSF1P1, EXOSC6, CRB1, AC091493.1, SLITRK2, GPR35, NOG, LRP12, ZNF688, LPAR3, RPS3AP46, RP11-334E6.2, IL1RAPL1, EMX2, RPS6P21, HMGN1P14, GPLD1, MEMO1,
RP11-503N18.5, ZNF891, CTD-2521M24.4, EEF1A1P31, FOXD2, LYPD4, RHD, MYO15A, BPNT1, RRN3P3, VPS53, ALG14, RAB12, BTN3A2, DNAL1, SCLY, TTC17, ZNF557, VRK3, ZBTB8B, SLC35E1, ZBTB8A, BACH2, VSIG10, COA8,
AVIL, RGS16, HNRNPA1P54, ZSCAN5A, SLITRK5, SLC35E3, ZNF26, HNRNPA1P40, PGBD4, MPV17L, USP32P1, SLC9A4, YIPF4, C4orf36, MARCKSL1P2, ASB3, RP11-324H7.1, PTCHD1, RPS6KA5, HS3ST1, CHST6, SLC25A48, CEP43, ATXN3, RP11-38O23.4,
ATAD3C, TMEM212, FAM241A, ZNF793, MS4A2, PUS7L, PPIL6, DHX33, MOGAT3, GDF11, CA5A, DNMT3A, PLEKHA3, TRIM38, AGO3, DPP6, TPM4P1, ZNF431, NDUFV3, GPALPP1, C10orf67, RPL32P3, FAM124A, USP8, KLHL33,
CDKL1, CLN5, KPNA5, CMB9-22P13.1, LIN52, SHOX, HIVEP3, LRRC37A, CCDC122, MCF2L2, CHST12, ZNF785, SPATA17, ZNF445, HERC2P8, SCAND2P, NOCT, SCYL3, CCDC125, RP11-307A17.2, FAM228B, ACVR2A, LRRC69, SLC25A45, LIPH,
KRTAP5-4, ADAMTSL3, TTC7B, HERC2P5, RPAP2, MIPOL1, DMAC2L, MGA, AP4S1, INTU, ARSB, AC073065.3, PTGIR, RP11-484L7.2, METTL8, FAM110D, PXYLP1, HTN1, L2HGDH, RP5-1000K24.2, PCDHB1, PIAS2, C15orf40, WTIP, STPG1,
LILRA5, KBTBD6, CNNM2, ARIH1, NAALADL2, DNASE1, ZNF37BP, SAG, PCDH9, RIC3, WDPCP, ZNF397, LPIN3, SLITRK1, GBP1P1, FOXB1, AVL9, RPS6KA6, ZBTB25, LSM5, GDPGP1, KCNJ2, KCNJ3, GNRHR2, RP11-179A10.2,
PAX5, ICA1, AARSD1, RP11-93O17.2, MS4A10, FAM221A, ZNF292, TCEANC2, SCIN, ZNF70, SENP5, DCAKD, ZBTB20, FRK, PKD1L2, UBTFL8, TCAF2, TOGARAM2, FPGT-TNNI3K, RP11-10O17.1, DR1, CACNA1A, FBXL20, SUZ12P1, RUFY2,
PCDHA4, ACBD7, MORN3, CYB5R5, TMEM45A, PEX26, GEMIN6, FLRT2, SHISA9, HELB, RHOXF2B, RPSAP48, ZNF506, RSKR, ZNF66, ZNF519, ZC3H11D, FBXL17, HOOK3, ACOT11, PEAK3, AP1M1, GJD2, MPLKIP, H4C15,
CDKL5, KCNJ15, CFAP69, NOPCHAP1, METTL21A, ZNF347, RP11-153M7.3, ZC3H8, FBXO48, MTRFR, CTD-3222D19.2, TRIML2, TSLIG3C, TCTN2, TMEM68, TRIM72, BTBD7P1, FTO, RAD51D, ZNF200, MGAT4C, ARL17A, ABCC9, ZNF713, INO80C
